microRNA set: RP11-196G18.22
Species: Homo sapiens
Database: miEAA, NPInter mature

microRNAs (12):
- hsa-miR-106a-3p
- hsa-miR-196b-3p
- hsa-miR-216a-3p
- hsa-miR-217-5p
- hsa-miR-27b-3p
- hsa-miR-3529-5p
- hsa-miR-363-5p
- hsa-miR-371a-3p
- hsa-miR-379-3p
- hsa-miR-410-3p
- hsa-miR-6835-3p
- hsa-miR-92a-1-5p
